Organism: Caenorhabditis elegans
Source: Gene Ontology annotations
Aspect: molecular function
Evidence codes: IBA biological aspect of ancestor; IEA electronic annotation

Genes annotated directly (2):
- ensa-1 (mRNA stability protein): enables, IBA
- szy-2: enables, IEA; IBA

Further genes annotated to more specific terms (7):
- C07H6.2 (E3 ubiquitin-protein ligase PPP1R11)
- F46H5.2 (Protein kinase domain-containing protein)
- F55C10.5
- K10H10.7
- rcan-1 (Calcipressin-like protein)
- sut-6 (FHA domain-containing protein)
- ZK945.8 (PPP1R11/YPI1 family protein)

GO term: protein phosphatase inhibitor activity
Binds to and stops, prevents or reduces the activity of a protein phosphatase.
Identifier: GO:0004864
Synonyms: phosphoprotein phosphatase inhibitor activity
Parent terms: is a phosphatase inhibitor activity; is a protein phosphatase regulator activity
Child terms with annotated genes: protein serine/threonine phosphatase inhibitor activity (7)
